protein-containing complex localization
Homo sapiens, miEAA, miRPathDB GO Biological process mature

microRNAs (15):
- hsa-miR-193b-3p
- hsa-miR-218-5p
- hsa-miR-646
- hsa-miR-19b-3p
- hsa-miR-615-3p
- hsa-miR-5007-3p
- hsa-miR-517b-3p
- hsa-miR-517c-3p
- hsa-miR-30a-3p
- hsa-miR-4536-3p
- hsa-miR-27b-3p
- hsa-miR-92a-3p
- hsa-miR-222-3p
- hsa-miR-517a-3p
- hsa-miR-1-3p
